# gtf2ird1

Organism: Homo sapiens
Source: Harmonizome dataset GeneRIF Biological Term Annotations
Set type: biological term
Association: gene-biological term associations from literature-supported statements describing functions of genes
Measurement: association by literature curation

GTF2I repeat domain containing 1. The protein encoded by this gene contains five GTF2I-like repeats and each repeat possesses a potential helix-loop-helix (HLH) motif. It may have the ability to interact with other HLH-proteins and function as a transcription factor or as a positive transcriptional regulator under the control of Retinoblastoma protein. This gene plays a role in craniofacial and cognitive development and mutations have been associated with Williams-Beuren syndrome, a multisystem developmental disorder caused by deletion of multiple genes at 7q11.23. Alternative splicing results in multiple transcript variants. [provided by RefSeq, Nov 2010] (NCBI Entrez Gene Database, 9569)

Genes (3):
- CLIP2 (CAP-Gly domain containing linker protein 2)
- GTF2I (general transcription factor IIi)
- GTF2IRD1 (GTF2I repeat domain containing 1)
